Organism: Homo sapiens
Source: ChEA3 tissue library, adipose
Content: genes co-expressed with the factor in samples of this tissue

Co-expressed genes (300):
CDCA8, PIMREG, KIFC1, NUF2, SACK1D, TK1, CCNB2, TRIP13, PKMYT1, PBK, BUB1, SKA3, CDCA5, GINS2, PLK1, ANLN, UBE2C, KIF23, RAD54L, MELK, KIF2C, KIF4A, GTSE1, CKAP2L, MKI67,
AURKA, SPAG5, CCNA2, HJURP, CENPM, CEP55, TROAP, TPX2, KIF11, PRC1, KIF15, FOXM1, PTTG1, HMMR, SHCBP1, KPNA2, NEK2, ZWINT, CDC20, CDC25C, TYMS, ORC1, E2F8, PRR11, CDC6,
TTK, ERCC6L, RIBC2, DIAPH3, TOP2A, DEPDC1B, ESPL1, TACC3, RAD51, NCAPG, DLGAP5, KIF18A, PLK4, RRM2, CDC45, LMNB2, CENPF, RUMY3, DEPDC1, FANCI, HASPIN, ZWILCH, DTL, UBE2T, MAD2L1,
NCAPD2, CDCA2, KIF20A, FBXO5, LMNB1, TCF19, FANCA, MCM4, NEIL3, RAD51AP1, CENPE, ARHGAP11A, CKS2, CDCA4, CDK1, MCM2, UBE2S, CCNB1, MTFR2, POLE2, DNMT1, CDCA7, CDT1, MYBL2, BLM,
KIF14, E2F1, RMI2, TEDC2, AC243687.1, ATAD2, PSRC1, ASF1B, WDHD1, MCM10, CENPU, EME1, TIMELESS, CENPO, RUMY2, MND1, POC1A, GAPDH, EXO1, CIP2A, CDC25A, DDIAS, CENPK, HPDL, TUBB,
PCNA, KIF18B, BUB1B, INCENP, UHRF1, ACTB, ENO1, APOBEC3B, GINS1, KNL1, CSE1L, PARPBP, POLQ, FEN1, DBF4, RACGAP1, MYPN, MCM5, ZNF887P, TICRR, H2AZ1, CENPH, CALR, LIG1, TUBA1C,
ASPM, HMGB3, RUMY4, FANCG, MCM6, NCAPG2, GPRIN1, BRIP1, FAM81A, SPDL1, SMS, ATP5MC1P4, KIF20B, RP11-564D11.3, PFKP, FOSL1, POLA2, ECT2, NCAPD3, DYNC2I2, CENPW, WRAP53, HMGA1, LRRC59, JPT1,
TMPO, PAICS, CDC7, ACOT7, TMSB15A, PHLDA2, PKM, ALYREF, RAD54B, NUSAP1, RFC2, TFDP1, RECQL4, SMC4, GMNN, KIF24, GPR19, KIF22, CLSPN, RFWD3, RELL2, CTPS1, RANGAP1, CIT, KNSTRN,
SMC2, ACTG1, NCAPH, PSMD2, TPI1, ZNF367, BORA, WDR54, GOT2, PHF19, COTL1, PLEKHN1, MIS18A, CKAP2, CEP72, ACRV1, TOMM34, PFN1, NCS1, POLD1, STIP1, PDIA4, SNRPB, FANCB, CKAP5,
DLL3, PRIM1, PLEK2, CCNA1, VARS1, CKAP4, SLC7A1, CDKN3, E2F7, TUBA1B, THOC3, TUBB4B, TNFRSF12A, CCT6A, RAN, SAPCD2, CTB-60B18.22, CHEK1, EIF5A, NETO2, WDR1, HK1, ITGA5, MCM7, SH2D5,
EBNA1BP2, GPR3, RRM1, EFTUD2, RP11-381E24.1, CFL1, CANT1, AGPAT5, FLNC, SLC16A3, ETV4, WNK4, RIN1, SLC35F2, NDC1, CCDC34, NSD2, POP1, RMI1, HELLS, ARSI, NPM1, ZNF730, JPT2, SGO2,
ERCC2, KCTD17, PDLIM4, PDIA3, RP4-539M6.19, TEX15, RFC5, RBBP8, PRPF19, LDHA, STMN1, PTBP1, GBX2, CAMK1G, HSP90B1, TRIM28, CAD, HDGF, CDCA7L, RGS7, SYNGR3, GANAB, SEMA7A, FBXO43, ERFE

Transcription factor: CENPA (centromere protein A)
